microRNA set: positive regulation of C-C chemokine receptor CCR7 signaling pathway (GO:1903082)
Species: Mus musculus
Database: miEAA, GO Annotations indirect mature

microRNAs (1):
- mmu-miR-34a-5p
